new growing cell tip
Canis lupus familiaris, Gene Ontology annotations

A cell tip that was newly formed at the last cell division, and that has started to grow after the cell has activated bipolar cell growth (i.e. in which new end take-off, NETO, has taken place). New end take-off is when monopolar cells initiate bipolar growth.

Identifier: GO:0035841
Synonyms: new cell tip after activation of bipolar cell growth; post-NETO new cell end; post-NETO new cell tip; post-new end take-off new cell tip
Parent terms: is a growing cell tip
Aspect: cellular component
Evidence codes: IEA electronic annotation

Genes annotated directly (1):
- GRM6 (glutamate metabotropic receptor 6): located in, IEA
